# GO0014902 myotube differentiation

Organism: Homo sapiens
Source: miEAA, miRWalk GO mature

microRNAs (39):
- hsa-miR-26b-5p
- hsa-miR-155-5p
- hsa-miR-99a-5p
- hsa-miR-449a
- hsa-miR-590-3p
- hsa-miR-484
- hsa-miR-199a-3p
- hsa-miR-1-3p
- hsa-miR-30a-5p
- hsa-miR-92b-3p
- hsa-miR-222-3p
- hsa-miR-34b-5p
- hsa-miR-195-5p
- hsa-miR-34c-5p
- hsa-miR-340-5p
- hsa-miR-149-5p
- hsa-miR-130a-3p
- hsa-miR-769-5p
- hsa-let-7b-5p
- hsa-miR-133b
- hsa-miR-206
- hsa-miR-449b-5p
- hsa-miR-125b-5p
- hsa-miR-196a-5p
- hsa-miR-34b-3p
- hsa-miR-92a-3p
- hsa-miR-744-5p
- hsa-miR-31-5p
- hsa-miR-21-5p
- hsa-let-7c-5p
- hsa-miR-34a-5p
- hsa-miR-23b-3p
- hsa-miR-223-3p
- hsa-miR-562
- hsa-miR-335-5p
- hsa-miR-320a-3p
- hsa-miR-221-3p
- hsa-miR-10a-5p
- hsa-miR-1303
